Set: PMC7426400-Data Sheet 1.docx-9-ATF2 ATF2
Species: Homo sapiens
Database: Enrichr library Rummagene transcription factors
Study: PMC7426400
Set type: gene sets mined from supplementary tables of open-access papers
Resource: https://rummagene.com/

Genes (11):
ZNF143, STAT2, ELF1, NFATC1, KAT2B, SP1, TCF7L2, CREB1, HCFC1, FOSL1, RELA
